Organism: Rattus norvegicus
Source: miEAA, GO Annotations indirect mature

microRNAs (2):
rno-miR-93-5p, rno-miR-106b-5p

microRNA set: protein localization to chromosome, centromeric region (GO:0071459)
